Organism: Rattus norvegicus
Source: Gene Ontology annotations
Aspect: biological process
Evidence codes: IBA biological aspect of ancestor; IDA direct assay; ISO sequence orthology

Genes annotated directly (3):
- Slc6a20b (solute carrier family 6 member 20b): involved in, IDA PMID:15632147; IBA; ISO
- Slc38a2 (solute carrier family 38, member 2): involved in, IDA PMID:11716780
- Slc6a20a (solute carrier family 6 member 20a): involved in, IDA PMID:15632147; IBA; ISO

GO term: L-proline import across plasma membrane
The directed movement of L-proline from outside of a cell, across the plasma membrane and into the cytosol.
Identifier: GO:1904271
Synonyms: L-proline import into cell
Parent terms: is a L-proline transmembrane transport; is a proline import across plasma membrane
